Organism: Mus musculus
Source: miEAA, miRWalk Organs mature

microRNAs (5):
- mmu-miR-199a-3p
- mmu-miR-140-5p
- mmu-miR-30a-5p
- mmu-miR-30c-5p
- mmu-miR-125b-5p

microRNA set: Cartilage
